Leiomyosarcoma
Homo sapiens, Enrichr library Jensen DISEASES

Set type: genes associated with a disease
Resource: http://diseases.jensenlab.org/

Genes (16):
ESR1, HSA-MIR-500B-3P, PRUNE2, HHAT, NDUFB11, CREB3L2, KCNIP4, SSX1, ANO1, MYOG, PGR, ZNF250, SLMAP, JAZF1, CAPN6, MLANA
